microRNA set: PDE10A
Species: Homo sapiens
Database: miEAA, miRTarBase mature

microRNAs (10):
hsa-miR-1287-3p, hsa-miR-190a-3p, hsa-miR-223-5p, hsa-miR-33a-3p, hsa-miR-5011-5p, hsa-miR-511-3p, hsa-miR-5579-5p, hsa-miR-5681b, hsa-miR-6867-5p, hsa-miR-7151-5p
